Structure: MSapppap
Species: Caenorhabditis elegans
Database: WormBase anatomy annotations
Description: Embryonic cell of pedigree MSapppap.
Identifier: WBbt:0005873
Parent terms: is a body wall muscle cell from MS lineage; is a embryonic cell; is a DLL muscle

Genes expressed here (3):
- elt-6 (Transcription factor elt-6): WBPaper00004833
- hlh-1 (Myoblast determination protein 1 homolog): WBPaper00001358
- egl-18 (Putative transcription factor egl-18): WBPaper00004833
